Gene list: Positive Regulation of Immune System Process (GO:0002684)
Species: Homo sapiens
Database: Enrichr library GO Biological Process 2026
Set type: genes annotated to a Gene Ontology biological process
Resource: http://www.geneontology.org/

Genes (50):
- AQP3 (aquaporin 3 (Gill blood group))
- B2M (beta-2-microglobulin)
- C2 (complement C2)
- C3 (complement C3)
- C4A (complement C4A (Chido/Rodgers blood group))
- C4B (complement C4B (Chido/Rodgers blood group))
- C5 (complement C5)
- C6 (complement C6)
- C7 (complement C7)
- C8A (complement C8 alpha chain)
- C8B (complement C8 beta chain)
- C8G (complement C8 gamma chain)
- C9 (complement C9)
- CFB (complement factor B)
- CFP (complement factor properdin)
- FCAR (Fc alpha receptor)
- GPR151 (G protein-coupled receptor 151)
- HCAR2 (hydroxycarboxylic acid receptor 2)
- HLA-DMA (major histocompatibility complex, class II, DM alpha)
- HLA-DMB (major histocompatibility complex, class II, DM beta)
- HLA-DOA (major histocompatibility complex, class II, DO alpha)
- HLA-DOB (major histocompatibility complex, class II, DO beta)
- HLA-DPA1 (major histocompatibility complex, class II, DP alpha 1)
- HLA-DPB1 (major histocompatibility complex, class II, DP beta 1)
- HLA-DQA1 (major histocompatibility complex, class II, DQ alpha 1)
- HLA-DQA2 (major histocompatibility complex, class II, DQ alpha 2)
- HLA-DQB1 (major histocompatibility complex, class II, DQ beta 1)
- HLA-DQB2 (major histocompatibility complex, class II, DQ beta 2)
- HLA-DRA (major histocompatibility complex, class II, DR alpha)
- HLA-DRB1 (major histocompatibility complex, class II, DR beta 1)
- HLA-DRB3 (major histocompatibility complex, class II, DR beta 3)
- HLA-DRB4 (major histocompatibility complex, class II, DR beta 4)
- HLA-DRB5 (major histocompatibility complex, class II, DR beta 5)
- HLA-G (major histocompatibility complex, class I, G)
- IFNL1 (interferon lambda 1)
- IL15 (interleukin 15)
- LGALS9 (galectin 9)
- LILRB2 (leukocyte immunoglobulin like receptor B2)
- MADCAM1 (mucosal vascular addressin cell adhesion molecule 1)
- MIA3 (MIA SH3 domain ER export factor 3)
- NCKAP1L (NCK associated protein 1 like)
- PIK3CB (phosphatidylinositol-4,5-bisphosphate 3-kinase catalytic subunit beta)
- PIK3CD (phosphatidylinositol-4,5-bisphosphate 3-kinase catalytic subunit delta)
- PLA2G1B (phospholipase A2 group IB)
- RSAD2 (radical S-adenosyl methionine domain containing 2)
- TGFB2 (transforming growth factor beta 2)
- TNFRSF18 (TNF receptor superfamily member 18)
- TNFSF18 (TNF superfamily member 18)
- VEGFA (vascular endothelial growth factor A)
- ZP3 (zona pellucida glycoprotein 3)
